RARA (retinoic acid receptor alpha)
Homo sapiens, ChEA3, ARCHS4 co-expression library

Content: the 300 genes whose expression follows the factor's most closely across public RNA-seq samples

Co-expressed genes (300):
SPI1, ZDHHC18, NFAM1, WAS, CXCR1, ARRB2, ABTB1, FMNL1, MYO1F, VASP, CEACAM3, NADK, EFHD2, FAM157A, TNFRSF10C, GMIP, CXCR2, LILRB3, ADGRE5, FPR1, GLT1D1, SECTM1, SBNO2, GPSM3, MMP25,
ARAP1, ADGRG3, ADAM8, R3HDM4, XPO6, CFP, ICAM3, ZBTB7B, LRRC25, RASGRP4, GRK2, HCK, NBEAL2, FRAT1, CSF3R, HLA-B, HLA-C, PHOSPHO1, ADGRE3, ATG16L2, PPP1R18, FGR, GNAI2, DOK3, SHKBP1,
LRP10, LSP1, ZYX, NCF1C, CYTH4, MBOAT7, CORO1A, NCF2, FBRS, MOB3A, FPR2, SIGLEC5, NCF1, FCGR3B, NCF1B, SMAP2, FGD3, FRAT2, ARHGAP45, FFAR2, MNDA, SLC12A9, IFITM2, TGFB1, P2RY13,
AKNA, CSK, SIRPB1, NCF4, STAT6, YPEL3, ALOX5, ARHGAP30, HLA-A, PROK2, TCIRG1, DPEP2, GRK6, LFNG, MSRB1, ARHGAP27, RIN3, RXRA, ARHGEF1, C5AR1, DYSF, ZNF467, FCN1, SIRPB2, MAP3K3,
OSCAR, LILRA2, CCR3, SIPA1, FLOT2, LILRA6, VNN2, LRCH4, MED25, SH3BP1, ITGB2, HRH2, GNB2, IMPDH1, HLA-E, CSNK1G2, PREX1, LILRB2, ABCA7, PLCB2, CCDC88B, TLR8, ELF4, PRKCD, TNFRSF1A,
RAB43, EHBP1L1, OGFR, LILRA1, PPP1R9B, TNFRSF1B, S1PR4, PBX2, WDTC1, PIK3CD, RGS14, PXN, PILRA, KLF2, TYK2, EVI2B, MAP3K11, JAML, HCG27, CYBA, STK40, LIMD2, BCL3, MXD1, ARHGAP4,
SAP25, SIGLEC14, PTAFR, PHC2, LILRA5, PTPN6, IL17RA, LITAF, RHOG, STK10, AP5B1, IL6R, UNC13D, MARK2, ZNF865, RAC2, SLC45A4, PLEKHO2, DHX34, HK3, THEMIS2, MCL1, FCGR3A, HCLS1, CTDSP1,
RPS6KA1, AQP9, PACS1, RNF166, TXNIP, S100A9, RASSF2, TRIM25, TLE3, RASGRP2, CHST15, STXBP2, RNF44, SUN2, ITGAX, PSD4, APOBEC3A, CD37, B3GNT8, SELL, RGS19, DENND3, LYN, SLC6A6, OXER1,
TFEB, TFE3, CTSS, PARP10, CNN2, ZNF646, PRKD2, PLBD1, COTL1, CRTC2, CEBPB, STAT5B, FAM78A, SH3BP5L, SH3BP2, ALPL, LAPTM5, FKBP8, CPPED1, PRKACA, DCAF15, DNM2, WIPF1, ELL, NLRC4,
CD300LB, RAB35, PARVG, TYMP, MBD6, UNC93B1, LCP1, GPBAR1, SLC25A39, MYO9B, IL4R, TYROBP, CIC, LGALS9, FOLR3, PPP1R12C, TEPSIN, TBC1D10C, ABHD17A, LIMK2, UBALD2, TMEM259, TNFRSF14, PGAP6, PPM1F,
PITPNM1, GRINA, PLPPR2, CSF2RB, CYTH1, PSTPIP1, EML3, HDAC10, APBB1IP, PPP6R1, SIGLEC9, LST1, RAB5C, ANKRD13D, CCR1, ANAPC2, TLR6, ANXA11, NLRP6, SEC14L1, ARHGEF2, DEF6, IQSEC1, GCA, PADI4,
PTK2B, MEFV, PKN1, SELPLG, LENG8, RASAL3, NOD2, ARHGAP25, ARAP3, PGLYRP1, RGL2, CLEC7A, GTF2IP20, REXO1, MVP, KLF13, ARHGEF18, ULK1, ATXN7L3, ITPK1, SHISA5, TRANK1, TREML2, TAGLN2, CLASRP
